GO term: cellulose binding
Species: Aspergillus nidulans FGSC A4
Database: Gene Ontology annotations
Description: Binding to cellulose.
Identifier: GO:0030248
Parent terms: is a polysaccharide binding
Aspect: molecular function
Evidence codes: IEA electronic annotation

Genes annotated directly: enables, IEA (7):
ANIA_05061, ANIA_07401, ANIA_09524, cbhB, cbhC, eglD, manF
